Gene set: PMC9483809-mmc7.xlsx-Sheet1-T1D Down
Species: Homo sapiens
Database: Enrichr library Rummagene signatures
Study: PMC9483809
Set type: gene sets mined from supplementary tables of open-access papers
Resource: https://rummagene.com/

Labelled down (154):
UNC80, NPDC1, REG3A, CNIH2, PCP4, MLXIPL, PAM, GLRX5, TRAPPC12, KCNJ6, TSR3, SPINT2, UBALD2, JUNB, DMTN, TSPYL2, TRAK1, MOB1B, KCMF1, CPE, ITM2B, SYT11, CMTM8, CTRB2, KCNMA1,
MRPL23, PCSK2, PCSK1N, SRSF9, REG1B, UQCRFS1P1, HMGN1, PCBP2, ORAI2, AKR7A3, NENF, CYC1, FMN2, NDUFAF8, ZDHHC24, TMOD1, NUCKS1, MISP, TUBA1A, TXNIP, EGR1, FRMD4B, CTRB1, ATP5F1D, C1QTNF4,
MAP2K2, IER2, STUB1, DUT, INSIG1, AGPAT2, MARCKS, RPS29, SRM, CDIPT, IGFBP2, MRPS34, UBE2Q2, MORF4L1, SLC7A8, MTCH1, FEV, SRP14, VPS26B, TMEM160, PRSS1, SESN3, SCD, H2AZ2, H1-10,
PRSS2, CCAR1, RPS2, SPC25, GSTM3, APLP1, SCAND1, PTPRN2, MICOS10-NBL1, UQCRFS1, REG1A, FOS, GNAI2, EIF5A, CST3, AKR7L, RASD1, AKR7A2, EIF5AL1, FAM131A, TBL1XR1, ASPH, SUDS3, PEG10, NAA11,
MYDGF, UCHL1, PRELID1, CALY, GADD45GIP1, PITHD1, TXNL4A, REG3G, TMX4, CHCHD10, PRSS3, CBX6, SMARCA1, SLC36A4, OGA, FADS1, GCH1, TERF2IP, CHGA, DUSP1, HNRNPH1, SRSF5, UBXN6, DVL3, BAG1,
C1QBP, TUSC3, RANBP1, JUND, SRSF2, TRIR, PTMS, CTNND2, INO80E, FTH1, KRT10, SLC30A8, PRSS3P2, KLHDC2, NBL1, PSPC1, ABHD15, STX16, MAGED1, ARL3, PTPRT, PPP1R1A, PAK3, TANC2, CRYBA2,
PFN1, GNB2, ATXN10, LMNA
